Compound: ibudilast
Species: Homo sapiens
Database: DSigDB
Evidence: ChEMBL activity

Targets (3):
- CYP2D6 (cytochrome P450 family 2 subfamily D member 6 (gene/pseudogene)): Potency 39.8 nM; AC50 39.81 nM
- CYP1A2 (cytochrome P450 family 1 subfamily A member 2): AC50 630.96 nM
- CYP3A4 (cytochrome P450 family 3 subfamily A member 4): Potency 7943.3 nM; AC50 7943.28 nM
